microRNA set: NONHSAG050272
Species: Homo sapiens
Database: miEAA, NPInter mature

microRNAs (19):
- hsa-miR-10a-3p
- hsa-miR-10b-3p
- hsa-miR-125a-3p
- hsa-miR-125b-5p
- hsa-miR-132-3p
- hsa-miR-141-3p
- hsa-miR-200a-5p
- hsa-miR-204-3p
- hsa-miR-211-3p
- hsa-miR-212-5p
- hsa-miR-431-5p
- hsa-miR-4319
- hsa-miR-452-3p
- hsa-miR-4676-3p
- hsa-miR-485-3p
- hsa-miR-487b-3p
- hsa-miR-539-3p
- hsa-miR-582-3p
- hsa-miR-892c-3p
